# adult Leucokinin neuron of the central nervous system

Organism: Drosophila melanogaster
Source: Alliance of Genome Resources curated wild-type expression

An adult neuron that expresses Leucokinin (FBgn0028418) and that is located in the central nervous system (de Haro et al., 2010).

Genes expressed here (1):
- Lk (Leucokinin): (adult stage, in situ reporter) PMID:29043393; (adult stage, in situ reporter) PMID:35176227

Further genes annotated to more specific terms (5):
abd-A, Dh44, gsb, gsb-n, hkb

Identifier: FBbt:00110064
Parent terms: is a adult neurosecretory neuron; is a adult peptidergic neuron; is a adult CNS neuron; is a Leucokinin neuron
Child terms with annotated genes: adult abdominal ganglion Leucokinin neuron (6); adult subesophageal Leucokinin neuron (1); adult lateral horn Leucokinin neuron (1)
